positive regulation of blood circulation (GO:1903524)
Danio rerio, FishEnrichr library GO Biological Process 2018

Set type: genes annotated to a Gene Ontology biological process

Genes (17):
- adra1aa (adrenoceptor alpha 1Aa)
- adra1ab (adrenoceptor alpha 1Ab)
- adra1ba (adrenoceptor alpha 1Ba)
- adra1bb (adrenoceptor alpha 1Bb)
- apela (apelin receptor early endogenous ligand)
- apln (apelin)
- avpr1aa (arginine vasopressin receptor 1Aa)
- avpr1ab (arginine vasopressin receptor 1Ab)
- avpr2aa (arginine vasopressin receptor 2a, duplicate a)
- avpr2ab (arginine vasopressin receptor 2a, duplicate b)
- avpr2l (arginine vasopressin receptor 2, like)
- myl7 (myosin, light chain 7, regulatory)
- oxtra (oxytocin receptor a)
- oxtrb (oxytocin receptor b)
- si:dkey-178o16
- tafazzin (tafazzin, phospholipid-lysophospholipid transacylase)
- tbxa2r (thromboxane A2 receptor)
